microRNA set: Schaffer collateral - CA1 synapse (GO:0098685)
Species: Mus musculus
Database: miEAA, GO Annotations indirect mature

microRNAs (227):
mmu-miR-466e-5p, mmu-miR-1930-5p, mmu-miR-324-3p, mmu-miR-297c-5p, mmu-miR-668-3p, mmu-miR-149-5p, mmu-miR-669c-5p, mmu-miR-344d-3p, mmu-miR-136-5p, mmu-miR-872-5p, mmu-miR-511-3p, mmu-miR-881-3p, mmu-miR-148a-3p, mmu-miR-144-3p, mmu-miR-592-5p, mmu-miR-16-5p, mmu-miR-466m-5p, mmu-miR-680, mmu-miR-27b-3p, mmu-miR-101b-3p, mmu-miR-5119, mmu-miR-1b-5p, mmu-miR-466c-3p, mmu-miR-451a, mmu-miR-301a-3p,
mmu-miR-148b-3p, mmu-miR-466m-3p, mmu-miR-376b-3p, mmu-miR-764-3p, mmu-miR-203-5p, mmu-miR-187-3p, mmu-miR-3110-5p, mmu-miR-3089-5p, mmu-miR-1903, mmu-miR-673-5p, mmu-miR-34b-5p, mmu-miR-328-3p, mmu-miR-1839-3p, mmu-miR-302b-3p, mmu-miR-466h-3p, mmu-miR-3059-5p, mmu-miR-19b-3p, mmu-miR-669k-3p, mmu-miR-3074-2-3p, mmu-miR-291a-3p, mmu-miR-758-3p, mmu-miR-3470a, mmu-miR-1195, mmu-miR-574-5p, mmu-miR-582-5p,
mmu-miR-125a-5p, mmu-miR-5127, mmu-miR-297a-5p, mmu-miR-3095-5p, mmu-miR-511-5p, mmu-miR-294-3p, mmu-miR-674-5p, mmu-miR-495-3p, mmu-miR-466h-5p, mmu-miR-210-3p, mmu-miR-93-5p, mmu-miR-743b-5p, mmu-miR-3092-3p, mmu-miR-3093-5p, mmu-miR-3072-3p, mmu-miR-181a-5p, mmu-miR-190a-5p, mmu-miR-295-3p, mmu-miR-152-3p, mmu-miR-5134-5p, mmu-miR-106a-5p, mmu-miR-1955-3p, mmu-miR-669m-5p, mmu-miR-5098, mmu-miR-3085-3p,
mmu-miR-683, mmu-miR-146b-5p, mmu-miR-297b-3p, mmu-miR-200b-3p, mmu-miR-690, mmu-miR-1264-3p, mmu-miR-9-5p, mmu-miR-340-5p, mmu-miR-434-3p, mmu-miR-1958, mmu-miR-467g, mmu-miR-1187, mmu-miR-804, mmu-miR-129-2-3p, mmu-miR-696, mmu-miR-106b-5p, mmu-miR-151-3p, mmu-miR-200a-3p, mmu-miR-466q, mmu-miR-467f, mmu-miR-709, mmu-miR-669i, mmu-miR-1970, mmu-miR-3473c, mmu-miR-466p-5p,
mmu-miR-466d-5p, mmu-miR-5101, mmu-miR-721, mmu-miR-302d-3p, mmu-miR-3473a, mmu-miR-137-3p, mmu-miR-1902, mmu-miR-129-1-3p, mmu-miR-7a-2-3p, mmu-miR-1912-3p, mmu-miR-466k, mmu-miR-488-3p, mmu-miR-143-3p, mmu-miR-1843a-5p, mmu-miR-448-3p, mmu-miR-192-5p, mmu-miR-672-5p, mmu-miR-141-3p, mmu-miR-146a-5p, mmu-miR-19a-3p, mmu-miR-186-5p, mmu-miR-1896, mmu-miR-466i-3p, mmu-miR-203-3p, mmu-miR-130b-3p,
mmu-miR-3473d, mmu-miR-466l-5p, mmu-miR-215-5p, mmu-miR-20a-5p, mmu-miR-590-3p, mmu-miR-1981-5p, mmu-miR-466n-5p, mmu-miR-363-5p, mmu-miR-466b-3p, mmu-miR-329-3p, mmu-miR-1969, mmu-miR-204-5p, mmu-miR-499-5p, mmu-miR-223-3p, mmu-miR-126a-5p, mmu-miR-1971, mmu-miR-7013-3p, mmu-miR-694, mmu-miR-1a-3p, mmu-miR-124-3p, mmu-miR-218-5p, mmu-miR-376c-3p, mmu-miR-130a-3p, mmu-miR-377-3p, mmu-miR-205-5p,
mmu-miR-125b-5p, mmu-miR-743b-3p, mmu-miR-17-5p, mmu-miR-3065-5p, mmu-miR-494-3p, mmu-miR-3069-5p, mmu-miR-669h-3p, mmu-miR-344e-3p, mmu-miR-1192, mmu-miR-211-5p, mmu-miR-105, mmu-miR-330-5p, mmu-miR-155-5p, mmu-miR-5125, mmu-miR-7a-1-3p, mmu-miR-466d-3p, mmu-miR-362-3p, mmu-miR-342-3p, mmu-miR-301b-3p, mmu-miR-3572-3p, mmu-miR-882, mmu-miR-7b-5p, mmu-miR-335-3p, mmu-miR-5135, mmu-miR-425-5p,
mmu-miR-297b-5p, mmu-miR-466f-3p, mmu-miR-466j, mmu-miR-541-5p, mmu-miR-3098-3p, mmu-miR-471-3p, mmu-miR-669c-3p, mmu-miR-34a-5p, mmu-miR-675-3p, mmu-miR-129-5p, mmu-miR-743a-3p, mmu-miR-150-5p, mmu-miR-466a-3p, mmu-miR-669f-3p, mmu-miR-410-3p, mmu-miR-26a-5p, mmu-miR-302a-3p, mmu-miR-374b-5p, mmu-miR-466i-5p, mmu-miR-142a-5p, mmu-miR-133a-3p, mmu-miR-344-3p, mmu-miR-3102-3p, mmu-miR-466o-3p, mmu-miR-466l-3p,
mmu-miR-325-3p, mmu-miR-669n, mmu-miR-369-3p, mmu-miR-362-5p, mmu-miR-24-3p, mmu-miR-101a-3p, mmu-let-7b-5p, mmu-miR-343, mmu-miR-669j, mmu-miR-741-3p, mmu-miR-433-3p, mmu-miR-466p-3p, mmu-miR-1968-5p, mmu-miR-27a-3p, mmu-miR-188-3p, mmu-miR-15a-5p, mmu-miR-3064-5p, mmu-miR-742-3p, mmu-miR-30e-5p, mmu-miR-466e-3p, mmu-miR-346-5p, mmu-miR-361-5p, mmu-miR-693-3p, mmu-miR-1198-5p, mmu-miR-466a-5p,
mmu-miR-599, mmu-miR-185-5p
